skeletal muscle hypertrophy
Homo sapiens, Gene Ontology annotations

The enlargement or overgrowth of all or part of an organ due to an increase in size (not length) of individual muscle fibers without cell division. In the case of skeletal muscle cells this happens due to the additional synthesis of sarcomeric proteins and assembly of myofibrils.

Identifier: GO:0014734
Parent terms: is a striated muscle hypertrophy; is a skeletal muscle adaptation
Aspect: biological process
Evidence codes: IEA electronic annotation; ISS sequence or structural similarity

Genes annotated directly (1):
- MYOC (myocilin): involved in, ISS; IEA
